omphalocele
Homo sapiens, Rat Genome Database disease ontology annotations

A physical disorder characterized by a defect in the development of the abdominal wall muscles, resulting in the intestines, liver and other organs to remain outside of the abdomen in a sac.

Identifier: DOID:0060327
Synonyms: exomphalos; omphalocoele
Parent terms: is a physical disorder; is a Anatomical Pathological Conditions
Evidence codes: IAGP association of genotype and phenotype; ISS sequence or structural similarity

Genes annotated directly (3):
- DNMT1 (DNA methyltransferase 1): IAGP from ClinVar PMID:25741868
- DYNC1H1 (dynein cytoplasmic 1 heavy chain 1): IAGP from ClinVar PMID:25741868
- LRP1 (LDL receptor related protein 1): ISS from MouseDO
